Organism: Xenopus laevis
Source: Gene Ontology annotations
Aspect: biological process
Evidence codes: ISS sequence or structural similarity

Genes annotated directly (1):
- gck.L (glucokinase (hexokinase 4) L homeolog): acts upstream of or within, ISS

Further genes annotated to more specific terms (1):
foxk2.L

GO term: glucose catabolic process
The chemical reactions and pathways resulting in the breakdown of glucose, the aldohexose gluco-hexose.
Identifier: GO:0006007
Synonyms: glucose breakdown; glucose catabolism; glucose degradation
Parent terms: is a glucose metabolic process; is a hexose catabolic process
Child terms with annotated genes: canonical glycolysis (1)
